H3K56ac_IMR90 (part 2 of 2)
Homo sapiens, Harmonizome dataset Roadmap Epigenomics Histone Modification Site Profiles

Set type: histone modification site profile
Association: gene-histone modification site profile associations by modification of histone near gene in cell or tissue
Measurement: histone DNA-binding by ChIP-seq

Genes, continued:
MIR1292, LYPLAL1, ZNF436, SEPTIN7, BTN3A3, NRF1, PTRH2, BLTP2, MAP2K3, ARL6IP5, FASTKD3, DTX3L, CCDC7, RHOG, S100A16, RIDA, REL, EIF4E2, SOX5, WDR91, TMUB2, ZFAND3, HEATR5A, MIR193A, FBXO30,
PTGES3, ZNF701, TRIM5, FAM184A, HSP90AB1, MRPL22, TMTC3, TBPL1, TTC5, CASP8AP2, QRSL1, UBE2B, TMEM219, ZNF222, IL31RA, ZNF668, MIR320A, CENPP, ATG12, PAPOLG, PTPA, VPS4B, SLC16A1, POLH, METTL4,
MROH8, CTDSPL2, BRAP, CCNB2, UBE2N, ZNF302, ECHDC1, PHF21A, DOLK, RPRD1A, SCLY, FLCN, SEPHS1, PYROXD1, GOLT1B, PARN, OTULIN, SNORA50C, H2BC12, CCAR1, KDM4C, SYPL1, GPALPP1, RNF111, EEF2,
NPHP3-AS1, PPIG, TFAM, CCDC121, POLA2, NDUFB1, KIF20B, SLC9A9, PFDN2, MTRR, DPH5, STAT1, CSDE1, CCDC28A, TM2D1, LIPT1, NFATC3, YWHAH-AS1, GLOD4, AGK, SLC35A5, SLC22A4, FLJ37035, MTERF3, DBR1,
ZNF112, SPRYD3, MRPS21, LINC00471, ANKRD42, HYI, BIN3, SKA3, SREK1IP1, DPM3, ELOC, RNF181, BCO1, TET2, CINP, HNRNPUL2-BSCL2, KIAA0825, LOC440600, RPL32P3, FANCL, TNFAIP8, TP53, ADNP, RABGGTA, MCM8,
UEVLD, ZBED8L, RAP2B, TMEM87A, NAB1, RAB40C, TDP2, NOLC1, SUPT5H, FAM174A, MGST3, SNRPG, DNAJC1, H3C11, STK38L, MANEA, TPX2, STT3B, NR2C2, SRCAP, GNE, IFRD1, DNAJC27, PTPN21, CDC37,
PLD1, YIPF4, SRSF5, ZNF830, RBM15, TSFM, HCG11, TMCO4, PEX6, WDR33, CLASP1, MPHOSPH8, DTYMK, UBE2Z, PTPN23, CILK1, UBR1, ELOF1, FAM149B1, STARD3, YY1AP1, PGAP1, LMAN2L, ANKH, METAP1D,
EIF6, TMF1, TEAD2, SMG7-AS1, ABCE1, IFT52, PIGP, UTP14A, LOC728730, ZMPSTE24, INO80, NOL6, VPS54, HAX1, HSPA9, ZFAND4, IBTK, SWT1, FAM114A2, CIAO2B, C17orf100, CTDSP1, MTA1, H1-2, RDH10,
ZNF480, RAB5C, H4C8, ZNF384, EFCAB13, FMO5, NEU3, HDHD2, RPL22L1, CRIPT, HARBI1, SNORD43, IFT70B, LINC00526, LSG1, CHURC1, RELA, BFAR, MZT1, RFC3, SGMS1, RAD51AP1, PSMB7, ERMARD, EXOC1,
METTL3, APEX1, RALA, FAH, MIR2277, METTL5, ZNF613, BHLHE40, SLC71A1, ZNF747, CDK4, SLC35A1, DHX35, CAMTA2, VPS8, NUP50, DAW1, MIR611, FBXO42, TMEM147, PON2, ASNS, MAN1A2, GTF2E1, POLD2,
RBM28, TRAPPC2, SUCLG2, LRRTM2, EXOSC2, LOC100288842, CPLANE2, PLA2G4A, EXOSC7, NCAPH, MIR484, NBEAL2, SNORD58B, COX18, NOAZFP, NDUFA9, MED1, FBXW11, ISY1, PMVK, CSTPP1, CHMP1B, IGF2BP2, CYB5D1, BIRC6,
ZFC3H1, POLD1, MED13, ASCC3, BLOC1S5, LOC148413, CHD8, ERCC3, FBXL9P, IARS1, NDUFAF7, TARS2, MYNN, MSANTD2, TRMT6, DDX42, KPNB1, TMED1, MED30, CUTC, C1S, RTCA, FAM218A, CDKN2AIP, TFB1M,
PBRM1, PIP4K2A, ZNF770, THAP4, TIPRL, NFKB1, ATP5MF, MRPL30, SERINC1, NUP107, ATG4C, CKAP5, AVPI1, TPD52L2, NDUFB6, ACO2, DDX59, PFKM, PPM1K, ZNF226, TBC1D15, NCBP1, MRPS18C, IGFBP3, NNT,
LSM7, ATG10, COMMD4, DYRK1A, ARHGAP1, GRK5, DDX55, RNF167, CNOT6L, RNF121, USO1, SEC11A, TCEANC, EIF3J, NFYA, TRIM13, LOC100270746, CHRNA1, DYNLRB1, EPM2A, PBDC1, EEF1AKMT3, STK36, SUPT7L, ZNF462,
NHLRC3, CREB1, IQCB1, CDADC1, DAP3, EIF2B4, ARHGAP18, RAB3GAP2, DBNL, SH2D5, LIG4, XPOT, PCID2, EPC1, YAE1, MMAA, DECR1, CCDC6, SLC30A7, ABCB7, MIRLET7A2, KMO, MRPS28, RPL22, LY6K,
RAD17, TMEM41B, PIK3R3, ARHGAP5, KIF4A, PSME4, TNKS, SSB, LIN7C, DNAJA3, TRIP13, SLC66A3, DNAJB9, MT2A, SNRPA1, STRADA, QTMAN, ZNF207, IFI44L, FGL2, SNX13, NIPSNAP3A, RPL26, TMED2, BLOC1S2,
SPHK2, THRAP3, ILF3, ZBTB45, MIDEAS, RAP1GDS1, ZBED5, TRIM41, ATP10D, WIPF1, FBXO4, ORMDL2, AREL1, CSNK1G1, PIGV, MRPL46, KDM4A, CUTA, RCC1L, KIFAP3, URGCP-MRPS24, SUCLG1, ZNF532, FAM3C, H2BC5,
EXOC4, MIR218-1, MIER1, DARS2, CFAP70, SNF8, BTBD8, TXNDC12, UBE2T, EMC2, ZNF180, SH3GLB1, AHI1-DT, MTBP, KCTD11, WDR89, ZBED11, LYRM2, MIR199A1, SUPV3L1, BORA, RO60, ZNF621, CBLB, MTMR2,
GGA1, ZNF513, RHOA, ALKBH1, ARMC1, RAB3GAP1, SNORD54, LOC100131655, PLOD3, COA4, TRIM44, PIK3R1, RNF34, EPM2AIP1, LOC100132891, CTSS, AMZ2P1, SEPTIN11, RPP30, OAS3, ACBD5, TMX1, H2AC8, NT5C2, TRIP11,
IREB2, CRYAB, NDUFAF2, RPL27, ECE2, GUCD1, DELE1, OSR1, USP6NL, MAML1, NUBP1, UBE2D3, RBM12B, ZNF75A, NUP188, IRAG1, MARCHF7, PCOTH, HMGN5, MAP3K14, MITD1, DIPK1A, TANGO6, RIC1, ANKRD49,
CDC37L1, SNORA14B, MAPK14, TMEM214, SAMD9, SNORA65, MBD6, KTN1-AS1, ZNF410, RWDD4, PPP1R37, ARFGEF1, SRXN1, MIR4741, DNAJC9-AS1, DNTTIP2, SETDB2, THAP8, METTL18, TYW2, KHDC1, GBP3, SNORA80B, ARL2BP, SFXN4,
SLC25A43, SNX24, GATC, LIG1, TRIP12, ATG4A, MRTO4, CWC22, C1QTNF6, SRSF11, COG7, NDUFB5, GLI3, PITPNB, LUM, MET, CNPY4, ANKRD36B, MFSD1, CYBC1, APBB2, ABCG1, TTC3, ALPK1, NUCB2,
RAMAC, ATM, NALF1, PRMT3, ZNF260, YIPF3, LRIG2, MIR3973, MMGT1, MPPE1, APOOL, PCYOX1, KIF9, PRIMPOL, BABAM2, WDR75, GFOD2, EIF5B, BANP, USP22, CAND1, DDX39A, WDR55, FASTKD2, DRAM2,
LYRM4, CBFB, ATR, ARFIP1, TMEM161B, CEP55, TMEM184C, RBBP9, OFD1, POLQ, BRD9, H3C6, C6orf132, GLT8D1, DDX1, NUBPL, POLDIP3, LRRC23, AHSA1, ERAP2, PIP5K1A, ERAL1, MASTL, SLC25A46, PHTF2,
FCF1, IRGQ, STX18, CDK1, C1orf198, FBXL3, PRKDC, MIR17, ATG7, TCP1, SF3B4, TBCK, PRPSAP1, CD274, ATXN10, SEC23IP, STAMBP, RNF115, USP40, ING3, NCOA2, INTS14, USP4, METTL17, GPATCH2,
PRDM5, MCCC2, RACGAP1, WDPCP, HADHB, CERT1, HDLBP, PSMA3, H2BC15, MTIF2, INTS13, MDM4, EML5, NUP43, ARIH2, SOS1, SNORD55, GNL3, NDUFAF1, NFXL1, UMPS, TIGD2, SELENOI, PDE7A, REV3L,
NDUFAF6, ZNF524, TMEM106A, DHX36, ANAPC7, NOC2L, GFUS, GCLC, METTL25, TRIM45, WDR37, POMZP3, OST4, ODR4, DDX6, THOC1, NSL1, ATP5MC3, SLC36A4, RBKS, AAGAB, NOL11, FSIP1, ITPA, NVL,
VTA1, BDKRB2, TMEM123, UGGT2, SMIM26, SSU72, AFG3L1P, SERBP1, RIOX2, ASH1L, DHX8, ZNF317, SIRT1, YTHDF3, LSM14A, MIR22, DPM1, EDC3, MRPL57, SNX11, PLD3, OPTN, NAXE, SPG21, ACTR2,
TM9SF3, MTO1, LOC100507250, COL6A1, VPS45, FKTN, TMEM209, TUBE1, RABL2A, APEX2, NECAP1, RPS21, PTS, PTP4A1, TRPC1, PATL1, ZW10, SCPEP1, MIR4754, RNU11, DDX50, R3HCC1L, SYDE1, SEC61G, TRIM25,
AMACR, ATP7A, SUPT16H, DBT, TMEM50A, CUL1, CETN3, RPE, KRR1, TUBA1C, CCDC77, MIR19A, C2orf42, RPS19BP1, SRP14, TMLHE, TPP2, FERMT2, SPPL2B, LRRC1, U2SURP, DESI1, ZC2HC1A, ALG5, AZIN1,
SRSF4, C1D, LRRC17, RPL28, CDC5L, EIF4H, SUPT6H, GUF1, ORC3, HECTD1, ELMOD3, THOC5, ISY1-RAB43, ANKZF1, MON2, CHTOP, ATRIP, SLC38A4, C19orf48P, SMARCA4, STX8, SRSF3, ARMC9, ZNF623, DEGS1,
P3H3, POLDIP2, FHL1, SRP19, MADD, KLHL18, SPRYD4, MIRLET7I, COA6, ACOX3, LOC645434, RIOK2, SCYL3, MAN2C1, FAM13C, PTCD3, SASH1, RARS1, PTCD1, ATP5MK, RIPOR3, CHD9, DBF4B, P4HB, HIGD2B,
ZNF786, MAB21L2, ARSL, PPP5C, ORC1, RPS13, AP1M1, NDUFB2, GRIPAP1, RASA2, FAM162A, ERO1A, MRPS14, TBK1, SKIC3, ASF1A, ADGRA3, SNRNP70, CENPC, RBL1, GMEB1, CMTR1, TRAF3IP2-AS1, ZNF70, TRAPPC13,
SVBP, KIF18B, CFAP298, AGO4, XAB2, RTF2, TACO1, MYL6B, IPMK, PAAF1, SNORD2, MIR3193, KIF16B, PIF1, WASHC3, PRDX4, TRPC3, MBD5, MTMR4, BIRC5, ANAPC4, LENG1, BMAL2, BEST1, RASAL2,
COMMD10, SGO1, PCGF1, MRPS7, LDAH, OIP5, NDC80, GPR155, LGALS8-AS1, GNG12, SMG8, PRC1, DCTN6, SAP30BP, RHNO1, GNL3L, BDH2, RPS3A, ERCC8, RPSA, PHPT1, SERINC3, LTAP1, SOS2, CTAGE1,
LOC100652768, COX16, ZNF598, UBXN8, GOPC, TRERF1, PPME1, PPID, IFT22, VPS28, IRAK1BP1, RSL24D1, RAB33B, DLG1, MRPL53, ZNF333, HACD2, MIR4523, CCDC14, MRRF, SLC35E3, UBL5, BORCS8, CYB5D2, STARD4,
RBBP5, MRPL27, IMMP1L, PLPP3, PPHLN1, DDX24, NME1-NME2, CENPE, LOXL1, SCRN3, LOC286190, KLF12, ERCC6L2, EIF5A2, RBM26-AS1, NKRF, ADAMTS12, EXOC6, LRRC57, MPI, OXA1L, CAAP1, PPP2R1B, GLA, ACVR1,
CCDC88A, DZANK1, DCK, ZMYM6, PARL, DHRS7, ACSL4, GPRC5A, KBTBD2, XRCC4, NDUFB4, CEP57L1, PCBD1, ATG3, SCARNA16, GALK2, EIF4ENIF1, PLS3, SDHAP2, HDAC7, JCAD, RTL3, ANXA2R, MTAP, GGPS1,
GTPBP8, UNC50, SPCS1, PPP1R21, TBCC, EDRF1, PEX1, DNAJC8, IPO13, CRADD, CLHC1, SLC25A11, TNFAIP6, CARF, TUT4, ARK2N, WSB2, PSME3, ALDH4A1, C3orf62, EXOSC5, ZNF420, PIN4, RPS6KB2, N4BP2L2,
UACA, MRPL32, FAM86HP, KLHL21, ZDHHC5, POLE3, RBM23, ZWINT, ASAH1, ARAP3, SUCLA2, LETMD1, MCMBP, CDNF, DMC1, TATDN1, LLPH, MRPL35, ESYT1, VNN3P, MIR1282, WDR4, NHLRC2, ETFB, ALG3,
MELK, TTPAL, FBXW2, SNX19, PSMC6, LIMA1, CCNA2, DNAJC17, PREPL, PGK1, WAC, ARID3B, GALM, ADAT2, HMMR, GXYLT1, ARHGAP20, IWS1, NEDD8, CAB39L, SH3RF3, MRPL21, PHKB, LRWD1, ORMDL1,
SLC35D4, NUDCD2, COPZ1, UPP1, RXYLT1, FKBP9, DTWD1, FPGT-TNNI3K, ITGB3BP, SNORD74, GAS2L3, ISCA1, LOC100126784, PSMA5, KPNA4, C11orf58, EXOC8, DPY19L3, TMEM237, PRKACB, FLJ13224, SND1, LINC01465, LOC100272217, RNF19A,
ZC3H10, DST, MIR564, NOP16, IL32, HYCC2, ADGRL4, ZYX, MANBAL, TM4SF18, PKIA, ITFG1, BTBD7, CAPRIN2, ZNF544, THAP2, TRUB1, WDR3, DDI2, SLC25A53, ZKSCAN8, DXO, BUB1B, SNORD58C, PCMTD1,
ZFP69B, SPC24, LRRIQ3, AGL, HADHA, SF3B2, INKA2, HEXA-AS1, MRPS12, AXDND1, NAT9, CAP1, KIAA0586, FMN1, UFSP2, DYNC2I2, DDX19B, GLYCTK, EXOC5, SSRP1, OSBPL8, GCFC2, PRKAR2A, SLC39A9, ZNF546,
SIRT3, RSRC1, ANKS1A, TRIM52, SLC71A3P, MRPL15, MAGEF1, FNTA, B4GALT2, COQ5, PIP4P2, IFTAP, RRP15, THAP1, PIAS3, C4orf36, CNTROB, NEK11, BUD23, SMIM10, C2CD3, ZNF565, NUP42, PDCL3, ERI2,
ALDH18A1, IQCH, TMEM91, SMIM20, PCSK7, NEK9, ZNF708, FGD6, SUGP2, ZNF805, SEM1, ZNF300, TAF2, RAB10, CEP350, RGL2, PGGT1B, RPAP3, TMEM208, POC1A, CCT5, ZNF678, SCAF4, CAT, PPP1R14B,
TOX, HSPD1, NAA38, ZNF217, MED20, TMEM126B, GMEB2, MDH2, TMED4, PYROXD2, PKN2, EFHC1, PAN3-AS1, GPR107, FAIM, ACOT9, ELP4, PIGT, STIL, ILF2, MALSU1, MLKL, ANKFY1, CLTC, AUH,
NQO1, DCUN1D3, DDX23, MRPS16, MAVS, OSCP1, RPS6KA4, MPP4, TRIM6-TRIM34, RPS5, LOC100289361, LINC00467, SDF4, TMBIM6, TSC1, INTS3, MCM3AP, ACTR6, TIGD7, RPL18, NIT2, RPL14, MRPL2, LMAN2, GEMIN8,
NUF2, CENPQ, PLEKHA8, EIF2AK4, S100PBP, C17orf67, SH3D19, MAU2, ARL6IP6, ST7-AS1, SNHG9, AP1G1, GTF3C6, TSHZ3, NCOA3, GADD45GIP1, FDX1, ALMS1, SARS2, CEP192, FUBP3, POLD3, ZNF426, STAT2, ANKRD36,
NENF, CEP135, F3, YARS1, PARK7, SUGT1, PSMD6, UTP11, COPB1, TBP, POC5, TMEM79, LAMTOR5, DRP2, SNORA3B, VOPP1, RBM22, RYBP, AP3B1, HOOK3, JARID2, NEK4, TAB2, TENT2, PLPBP,
SLC11A2, MIS12, KCTD13, MINDY3, TOP2A, SMARCAD1, EDEM1, RFT1, NUP155, RNF213, ZFYVE19, CENPO, DOCK5, ORC5, PPP2R3C, ATOSA, IPPK, ST7, GOLGA1, GMPPA, C1RL, FBXL18, MRPL13, POLR3D, CHRAC1,
MIR4519, ZZZ3, ZMYND11, CD59, NECAP2, PEX13, RRP36, EEF1B2, CLNS1A, MYLK-AS1, TROAP, SNW1, TPM4, HNRNPA1P10, GNG2, TRAPPC6B, SNX17, TXN2, WDR6, SART1, TMEM175, NPM1, ARL1, FPGT, IKBIP,
MDM2, ZNF804A, TRIM68, CPSF7, RPL21P28, ISL2, SELENOF, HARS1, CCDC22, TAF8, FEM1B, NT5DC2, MRPL9, DET1, TMEM267, TMEM62, GTF2H2C_2, PLEKHM3, SLC7A6OS, CWF19L1, IGHMBP2, AMMECR1L, S100A13, HECTD2, LOC100630918,
PCYT1A, CAPRIN1, TMEM39B, TMEM167A, CLEC2B, SLC25A21, GOLM2, EIF2S2, SLF1, HMGXB3, ITGB8, WAPL, WARS2, LOC257396, DONSON, NEMF, SNORA16A, TUBB3, ARID4B, PSMD13, ZBTB26, GNRHR2, EIF2S1, LAMTOR3, CRPPA,
SNORA7A, METTL23, ENY2, MIOS, MFAP3, RAD51C, HELLS, SNORD12C, ZNF780A, FBXO5, MRPL11, DUSP19, RB1, XRCC6, HNRNPUL2, TIGD4, RPL15, DDX19A, RBMX2, ATG13, KBTBD6, VPS13B, THAP5, ZCCHC10, ANAPC10,
PEA15, ARID4A, RPL10, ARL14, JMJD6, ZNF474, RAD54B, IFT74, CGAS, PPP1R42, PSMD7, SLEAR, TDG, ZNF460, M6PR, TAF15, ITM2B, TUBA1B, TXNDC9, BCKDHB, ZCCHC17, TRPS1, OGFOD2, ERN1, OXSM,
SUMF2, VPS35, SNORD87, TAPBPL, MED23, MIR3926-2, SYNRG, DR1, MIR4449, HSD17B11, CCDC169, TNFRSF19, TUBG1, DGLUCY, GOSR1, ZNF684, KIF11, CKAP2L, PDSS2, MOCS1, CASC3, VEGFC, SLC4A1AP, LOC100505718, ZGRF1,
BCDIN3D, CDC27, NUCLEOLIN, TSNAX, TIMM17A, LRRC40, BORCS7-ASMT, DNAJB6, NSMAF, AP2A1, EBAG9, RPRD1B, DDX3X, COMMD1, DYNLT2, FSAF1, SNORD46, CAP2, APOL6, TIRAP, STAT3, AP3S1, MRNIP, ELOB, COX6C,
GDPD4, SEC24B, SYT16, RIGI, LGALS8, PXT1, CENATAC, WHAMMP3, TMEM248, COQ2, SNORD65, MIGA1, PSMA3-AS1, CCDC32, IVNS1ABP, ZNF432, CDC123, SLC2A12, HDGFL3, CCNL1, FAM216A, TIPIN, MIR1538, GYS1, APTX,
ANKIB1, ST7-OT4, CCNYL1, C4orf51, UFC1, PRORP, TYK2, DEPDC1, MRFAP1, VMP1, DDX5, NDUFB8, INTS7, NFRKB, PRRX1, CHERP, IDH3B, ATP6V1C1, ARMC6, ZNF619, GORAB, ATP5F1B, BANF1, FAM168A, ERICH6,
RPS25, ELAVL1, NIF3L1, CDCA5, SNORD15A, RBM34, ZDHHC6, CEP83, HNRNPA3, FZD2, CALCRL, CSGALNACT2, ZNF880, THSD1P1, SCFD1, NUFIP1, ZNF274, RPS23, ZNF839, AGAP11, NCSTN, RASA1, TMEM71, JOSD1, H4C9,
PSMG1, SFT2D1, CCRL2, MRPL3, GPX1, NAT10, RAP2C, PHF7, WDR19, H2BC18, PCNP, MXRA7, SRM, IDH3A, PSMD14, GPATCH3, IPO9, AARSD1, ZNF22-AS1, PDAP1, RRN3, PUS3, SDSL, TPT1, CGGBP1,
NIBAN2, UQCR10, AASDH, THAP9, ZNF33B, DNAJB14, OSBPL11, DCPS, RNU4ATAC, POU6F1, DENND4A, USP46, LOC100133315, DROSHA, RBBP8, MRPS35, PET117, SRSF10, ANKRD13C-DT, GDAP2, MYO6, ODAD2, SYNC, SRRD, NUSAP1,
STK24, GTF2H3, HNRNPDL, PRMT2, ZMAT5, OGFRL1, NUP160, MYH7B, NAPG, LOC653653, SMG6, TDP1, SARNP, ST3GAL3, IFIH1, SNORD58A, RAB11FIP5, STXBP5, TRIT1, CFH, SNORA13, NOP10, CIRSR, UFD1, NUDT13,
GPR183, ISCU, COPS2, SCAF8, COX11, DSCC1, BAP1, BRCA2, ABHD10, DORIP1, BTN2A1, EPS15, CTCF, TAF12, MTERF4, UBAP2L, SLC39A1
